GO term: cardiac muscle cell myoblast differentiation
Species: Sus scrofa
Database: Gene Ontology annotations
Description: The process in which a relatively unspecialized cell acquires specialized features of a cardiac myoblast. A cardiac myoblast is a precursor cell that has been committed to a cardiac muscle cell fate but retains the ability to divide and proliferate throughout life.
Identifier: GO:0060379
Synonyms: myocardial precursor cell differentiation
Parent terms: is a cardioblast differentiation; is a myoblast differentiation
Aspect: biological process
Evidence codes: IEA electronic annotation; ISS sequence or structural similarity

Genes annotated directly (1):
- F1RTW1: involved in, ISS

Genes annotated directly: involved in, IEA (4):
GREM1 SRF MYOCD NOTCH1
